Gene-disease associations from all sources, text mining included, DisGeNET
Organism: Homo sapiens
Each line gives the genes, then the name.

EPO, CSF2, ACE, LAMC2, RPS4X -> Trephine hole
GDF5 -> Triangular epiphysis of the middle phalanx of the 2nd finger
GDF5 -> Triangular epiphysis of the middle phalanx of the 3rd finger
GDF5 -> Triangular epiphysis of the proximal phalanx of the 2nd finger
GDF5 -> Triangular epiphysis of the proximal phalanx of the 3rd finger
ATRX, TCF4 -> Triangular nasal tip
DDR2 -> Triangular shaped distal phalanges of the hand
BMP2, BMPR1B, GDF5 -> Triangular shaped middle phalanx of the 2nd finger
GDF5 -> Triangular shaped middle phalanx of the 3rd finger
BMP2, BMPR1B, GDF5 -> Triangular shaped middle phalanx of the 5th finger
GDF5 -> Triangular shaped proximal phalanx of the 2nd finger
GDF5 -> Triangular shaped proximal phalanx of the 3rd finger
AFF3 -> Triangular tibia
LIMS2 -> Triangular tongue
INPP5E, SELENON -> Triangular-shaped open mouth
LMX1B -> Triceps aplasia
TP53 -> Trichilemmocarcinoma
MPLKIP -> Tricho-thiodystrophy disorder
VDR -> Trichobezoar disorder
TP53, SMUG1 -> Trichoblastic carcinoma
CD34, RB1 -> Trichodiscoma
TGM3, PADI3, PAX9 -> Trichodysplasia
TCHH -> Trichofolliculoma
FGF5 -> Trichomegaly
TRPS1 -> Trichorhinophalangeal dysplasia type I
MPLKIP -> Trichorrhexis nodosa syndrome
FOXP1 -> Trichostrongyloidiasis
MPLKIP -> Trichothiodystrophy, Nonphotosensitive 1
FGFR3, NPR2 -> Trident hand
HADHA, HADHB -> Trifunctional Protein Deficiency, Type 2
MALAT1 -> Trigeminal Nerve Disorder
NF2 -> Trigeminal schwannoma
TTR, PIP -> Trigger Finger Disorder
ACTG1 -> Trigonocephaly/metopic ridge
RB1, MYCN, STK11 -> Trilateral Retinoblastoma
FMO3, FMO2, MBP, LINC01672 -> Trimethylaminuria
TPI1 -> Triose phosphate isomerase deficiency
TPI1 -> Triosephosphate Isomerase Deficiency
ATRX -> Triple gene defect alpha thalassemia
PCSK9 -> Triple vessel disease of the heart
